# sensory perception of chemical stimulus

Organism: Rattus norvegicus
Source: Gene Ontology annotations
Aspect: biological process
Further genes annotated only to more specific terms: 1379
Evidence codes: IBA biological aspect of ancestor; IEA electronic annotation; ISO sequence orthology; ISS sequence or structural similarity

The series of events required for an organism to receive a sensory chemical stimulus, convert it to a molecular signal, and recognize and characterize the signal. This is a neurological process.

Genes annotated directly (3):
- Ugt2a1 (UDP glucuronosyltransferase family 2 member A1): involved in, ISO
- Taar5 (trace amine-associated receptor 5): involved in, IEA; ISO
- Taar3 (trace amine-associated receptor 3): involved in, ISS; ISO

Genes annotated directly: involved in, IEA (84):
- LOC120093107 (vomeronasal type-1 receptor 1-like)
- LOC134478863 (vomeronasal type-1 receptor 44-like)
- LOC134484885 (vomeronasal type-1 receptor 4-like)
- Vom1r1 (vomeronasal 1 receptor 1)
- Vom1r10 (vomeronasal 1 receptor 10)
- Vom1r100 (vomeronasal 1 receptor 100)
- Vom1r101 (vomeronasal 1 receptor 101)
- Vom1r102 (vomeronasal 1 receptor 102)
- Vom1r103 (vomeronasal 1 receptor 103)
- Vom1r104 (vomeronasal 1 receptor 104)
- Vom1r106 (vomeronasal 1 receptor 106)
- Vom1r107 (vomeronasal 1 receptor 107)
- Vom1r108 (vomeronasal 1 receptor 108)
- Vom1r11 (vomeronasal 1 receptor 11)
- Vom1r110 (vomeronasal 1 receptor 110)
- Vom1r112 (vomeronasal 1 receptor 112)
- Vom1r113 (vomeronasal 1 receptor 113)
- Vom1r114 (vomeronasal 1 receptor 1134)
- Vom1r13 (vomeronasal 1 receptor 13)
- Vom1r15 (vomeronasal 1 receptor 15)
- Vom1r16 (vomeronasal 1 receptor 16)
- Vom1r17 (vomeronasal 1 receptor 17)
- Vom1r20 (vomeronasal 1 receptor 20)
- Vom1r21 (vomeronasal 1 receptor 21)
- Vom1r22 (vomeronasal 1 receptor 22)
- Vom1r23 (vomeronasal 1 receptor 23)
- Vom1r27 (vomeronasal 1 receptor 27)
- Vom1r29 (vomeronasal 1 receptor 29)
- Vom1r30 (vomeronasal 1 receptor 30)
- Vom1r31 (vomeronasal 1 receptor 31)
- Vom1r32 (vomeronasal 1 receptor 32)
- Vom1r34 (vomeronasal 1 receptor 34)
- Vom1r34l1 (vomeronasal 1 receptor 34 like 1)
- Vom1r35 (vomeronasal 1 receptor 35)
- Vom1r36 (vomeronasal 1 receptor 36)
- Vom1r37 (vomeronasal 1 receptor 37)
- Vom1r38 (vomeronasal 1 receptor 38)
- Vom1r39 (vomeronasal 1 receptor 39)
- Vom1r4 (vomeronasal 1 receptor 4)
- Vom1r40 (vomeronasal 1 receptor 40)
- Vom1r41 (vomeronasal 1 receptor 41)
- Vom1r43 (vomeronasal 1 receptor 43)
- Vom1r44 (vomeronasal 1 receptor 44)
- Vom1r45 (vomeronasal 1 receptor 45)
- Vom1r47 (vomeronasal 1 receptor 47)
- Vom1r49 (vomeronasal 1 receptor 49)
- Vom1r50 (vomeronasal 1 receptor 50)
- Vom1r57 (vomeronasal 1 receptor 57)
- Vom1r6 (vomeronasal 1 receptor 6)
- Vom1r61 (vomeronasal 1 receptor 61)
- Vom1r62 (vomeronasal 1 receptor 62)
- Vom1r66 (vomeronasal 1 receptor 66)
- Vom1r67 (vomeronasal 1 receptor 67)
- Vom1r68 (vomeronasal 1 receptor 68)
- Vom1r69 (vomeronasal 1 receptor 69)
- Vom1r7 (vomeronasal 1 receptor 7)
- Vom1r70 (vomeronasal 1 receptor 70)
- Vom1r71 (vomeronasal 1 receptor 71)
- Vom1r72 (vomeronasal 1 receptor 72)
- Vom1r73 (vomeronasal 1 receptor 73)
- Vom1r74 (vomeronasal 1 receptor 74)
- Vom1r75 (vomeronasal 1 receptor 75)
- Vom1r76 (vomeronasal 1 receptor 76)
- Vom1r77 (vomeronasal 1 receptor 77)
- Vom1r78 (vomeronasal 1 receptor 78)
- Vom1r79 (vomeronasal 1 receptor 79)
- Vom1r8 (vomeronasal 1 receptor 8)
- Vom1r81 (vomeronasal 1 receptor 81)
- Vom1r82 (vomeronasal 1 receptor 82)
- Vom1r84 (vomeronasal 1 receptor 84)
- Vom1r85 (vomeronasal 1 receptor 85)
- Vom1r87 (vomeronasal 1 receptor 87)
- Vom1r88 (vomeronasal 1 receptor 88)
- Vom1r89 (vomeronasal 1 receptor 89)
- Vom1r9 (vomeronasal 1 receptor 9)
- Vom1r90 (vomeronasal 1 receptor 90)
- Vom1r92 (vomeronasal 1 receptor 92)
- Vom1r93 (vomeronasal 1 receptor 93)
- Vom1r94 (vomeronasal 1 receptor 94)
- Vom1r95 (vomeronasal 1 receptor 95)
- Vom1r96 (vomeronasal 1 receptor 96)
- Vom1r97 (vomeronasal 1 receptor 97)
- Vom1r98 (vomeronasal 1 receptor 98)
- Vom1r99 (vomeronasal 1 receptor 99)

Genes annotated directly: involved in, IBA (5):
- Cnga4 (cyclic nucleotide gated channel subunit alpha 4)
- Gnal (G protein subunit alpha L)
- Cnga1 (cyclic nucleotide gated channel subunit alpha 1)
- Cnga2 (cyclic nucleotide gated channel subunit alpha 2)
- Gnas (GNAS complex locus)

Identifier: GO:0007606
Synonyms: chemosensory perception
Parent terms: is a sensory perception
Child terms with annotated genes: sensory perception of smell (1301); detection of chemical stimulus involved in sensory perception (1333); sensory perception of taste (80)
